cellular response to estrogen stimulus
Homo sapiens, Gene Ontology annotations

Any process that results in a change in state or activity of a cell (in terms of movement, secretion, enzyme production, gene expression, etc.) as a result of stimulus by an estrogen, C18 steroid hormones that can stimulate the development of female sexual characteristics.

Identifier: GO:0071391
Synonyms: cellular response to oestrogen stimulus
Parent terms: is a cellular response to hormone stimulus; is a response to estrogen
Aspect: biological process
Evidence codes: IBA biological aspect of ancestor; IDA direct assay; IEA electronic annotation; IEP expression pattern; IMP mutant phenotype; ISS sequence or structural similarity; NAS non-traceable author statement

Genes annotated directly (19):
- AR (androgen receptor): involved in, IDA PMID:10428808
- ARID5A (AT-rich interaction domain 5A): involved in, IDA PMID:15941852
- BCAS3 (BCAS3 microtubule associated cell migration factor): involved in, IDA PMID:17505058
- CDK12 (cyclin dependent kinase 12): involved in, IMP PMID:19651820
- CLDN18 (claudin 18): involved in, ISS; IEA
- CRHBP (corticotropin releasing hormone binding protein): involved in, IDA PMID:15345745
- ESR1 (estrogen receptor 1): involved in, IBA
- MDM2 (MDM2 proto-oncogene): involved in, IEA
- MIR493 (microRNA 493): involved in, IEA
- NCOA4 (nuclear receptor coactivator 4): involved in, NAS PMID:10428808
- OCSTAMP (osteoclast stimulatory transmembrane protein): involved in, ISS; IEA
- PELP1 (proline, glutamate and leucine rich protein 1): involved in, IDA PMID:17505058
- RARA (retinoic acid receptor alpha): involved in, IDA PMID:20080953
- SERPINB9 (serpin family B member 9): involved in, IEP PMID:17237823
- SFR1 (SWI5 dependent homologous recombination repair protein 1): involved in, IDA PMID:23874500
- SFRP1 (secreted frizzled related protein 1): involved in, IDA PMID:18941195; IEA
- SP1 (Sp1 transcription factor): involved in, IEA
- TRIM24 (tripartite motif containing 24): involved in, IDA PMID:21164480
- WBP2 (WW domain binding protein 2): involved in, IMP PMID:23233354

Complexes and other annotated entities (1):
- Hsa-Mir-493_pre stem-loop: involved in, IEA
